Organism: Homo sapiens
Source: Harmonizome dataset GO Biological Process Annotations 2025
Set type: biological process
Association: gene-biological process associations from curated gene annotations
Measurement: association by literature curation

Genes (7):
- APOA5 (apolipoprotein A5)
- DAGLB (diacylglycerol lipase beta)
- APOA4 (apolipoprotein A4)
- AADAC (arylacetamide deacetylase)
- ABHD5 (abhydrolase domain containing 5, lysophosphatidic acid acyltransferase)
- APOC2 (apolipoprotein C2)
- PNPLA2 (patatin like domain 2, triacylglycerol lipase)

Set: positive regulation of triglyceride catabolic process
Any process that increases the frequency, rate, or extent of the chemical reactions and pathways resulting in the breakdown of triglyceride. (Gene Ontology, GO_0010898)
Link: http://amigo.geneontology.org/amigo/term/GO:0010898
